# male sex determination

Organism: Xenopus laevis
Source: Gene Ontology annotations
Aspect: biological process
Evidence codes: IMP mutant phenotype; ISA sequence alignment

The specification of male sex of an individual organism.

Genes annotated directly (2):
- dmrt1.L (doublesex and mab-3 related transcription factor 1 L homeolog): acts upstream of or within, IMP PMID:20573695
- fgf9.S (fibroblast growth factor 9 S homeolog): acts upstream of or within, ISA PMID:16219985

Identifier: GO:0030238
Parent terms: is a sex determination; part of multicellular organism development
